# ectodermal dysplasia

Organism: Mus musculus
Source: Alliance of Genome Resources disease annotations
Evidence codes: IEA electronic annotation

A syndrome characterized by abnormal development in 2 or more ectodermal structures (hair, nails, teeth, and sweat glands) without other systemic findings.

Associated genes (12):
- Rhoa (ras homolog family member A): implicated via orthology, IEA based on RHOA (Hsa)
- Gtpbp1 (GTP binding protein 1): implicated via orthology, IEA based on GTPBP1 (Hsa)
- Fosl2 (fos-like antigen 2): implicated via orthology, IEA based on FOSL2 (Hsa)
- Wnt10a (WNT family member 10A): implicated via orthology, IEA based on WNT10A (Hsa)
- Pkp1 (plakophilin 1): implicated via orthology, IEA based on PKP1 (Hsa)
- Krt17 (keratin 17): implicated via orthology, IEA based on KRT17 (Hsa)
- Grhl2 (grainyhead like transcription factor 2): implicated via orthology, IEA based on GRHL2 (Hsa)
- Trp63 (transformation related protein 63): implicated via orthology, IEA based on TP63 (Hsa)
- Gjb6 (gap junction protein, beta 6): implicated via orthology, IEA based on GJB6 (Hsa)
- Krt16 (keratin 16): implicated via orthology, IEA based on KRT16 (Hsa)
- Uba2 (ubiquitin-like modifier activating enzyme 2): implicated via orthology, IEA based on UBA2 (Hsa)
- Nectin1 (nectin cell adhesion molecule 1): implicated via orthology, IEA based on NECTIN1 (Hsa)

Further genes annotated to more specific terms (110):
- Trp53 (transformation related protein 53)
- Notch1 (notch 1)
- Hoxc13 (homeobox C13)
- Slc18a1 (solute carrier family 18 (vesicular monoamine), member 1)
- Gm5478 (predicted pseudogene 5478)
- Epas1 (endothelial PAS domain protein 1)
- Rheb (Ras homolog enriched in brain)
- Fig4 (FIG4 phosphoinositide 5-phosphatase)
- Edaradd (EDAR associated via death domain)
- Mre11a (MRE11A homolog A, double strand break repair nuclease)
- Bak1 (BCL2-antagonist/killer 1)
- Tsc1 (TSC complex subunit 1)
- Hspa2 (heat shock protein family A (Hsp70) member 2)
- Nf2 (neurofibromin 2)
- Ctsc (cathepsin C)
- Porcn (porcupine O-acyltransferase)
- Mims1 (mitochondrial inner membrane scaffold 1)
- Cilk1 (ciliogenesis associated kinase 1)
- Lef1 (lymphoid enhancer binding factor 1)
- Nras (Nras proto-oncogene, GTPase)
- Flna (filamin, alpha)
- Dll4 (delta like canonical Notch ligand 4)
- Hif1a (hypoxia inducible factor 1, alpha subunit)
- Gnaq (guanine nucleotide binding protein, alpha q polypeptide)
- Itgb4 (integrin beta 4)
- Hspa1b (heat shock protein family A (Hsp70) member 1B)
- Krt6a (keratin 6A)
- Pcna (proliferating cell nuclear antigen)
- Hras (Hras proto-oncogene, GTPase)
- Traf6 (TNF receptor-associated factor 6)
- Kdf1 (keratinocyte differentiation factor 1)
- Vhl (von Hippel-Lindau tumor suppressor)
- Wdr19 (WD repeat domain 19)
- Gm5414 (predicted gene 5414)
- Mtor (mechanistic target of rapamycin kinase)
- Ift122 (intraflagellar transport 122)
- Kras (Kras proto-oncogene, GTPase)
- Hspa8 (heat shock protein family A (Hsp70) member 8)
- Krt14 (keratin 14)
- Map2k2 (mitogen-activated protein kinase kinase 2)
- Bik (BCL2-interacting killer)
- Kat6b (K(lysine) acetyltransferase 6B)
- Hspa1l (heat shock protein 1-like)
- Bmp4 (bone morphogenetic protein 4)
- Rmrp (RNA component of mitochondrial RNAase P)
- Pnkp (polynucleotide kinase 3'- phosphatase)
- Evc (EvC ciliary complex subunit 1)
- Gja1 (gap junction protein, alpha 1)
- Il2 (interleukin 2)
- Edar (ectodysplasin-A receptor)
- Trp73 (transformation related protein 73)
- Nme1 (NME/NM23 nucleoside diphosphate kinase 1)
- Rhebl1 (Ras homolog enriched in brain like 1)
- Ikbkg (inhibitor of kappaB kinase gamma)
- Itga6 (integrin alpha 6)
- Hdac4 (histone deacetylase 4)
- Evc2 (EvC ciliary complex subunit 2)
- Nf1 (neurofibromin 1)
- Prune1 (prune exopolyphosphatase)
- Mmp2 (matrix metallopeptidase 2)
- Coq6 (coenzyme Q6 monooxygenase)
- Map2k1 (mitogen-activated protein kinase kinase 1)
- Krt85 (keratin 85)
- Atm (ataxia telangiectasia mutated)
- Ifng (interferon gamma)
- Eif4ebp1 (eukaryotic translation initiation factor 4E binding protein 1)
- Bglap (bone gamma carboxyglutamate protein)
- Pik3r5 (phosphoinositide-3-kinase regulatory subunit 5)
- Cst6 (cystatin E/M)
- Kctd1 (potassium channel tetramerisation domain containing 1)
- Nme2 (NME/NM23 nucleoside diphosphate kinase 2)
- Braf (B-Raf proto-oncogene, serine/threonine kinase)
- Eda (ectodysplasin-A)
- Pigl (phosphatidylinositol glycan anchor biosynthesis, class L)
- Bms1 (BMS1, ribosome biogenesis factor)
- Ift43 (intraflagellar transport 43)
- Ccnd1 (cyclin D1)
- Kremen1 (kringle containing transmembrane protein 1)
- Tspear (thrombospondin type laminin G domain and EAR repeats)
- Tsc2 (TSC complex subunit 2)
- Snap29 (synaptosomal-associated protein 29)
- Bglap3 (bone gamma-carboxyglutamate protein 3)
- Arhgap31 (Rho GTPase activating protein 31)
- Lztr1 (leucine-zipper-like transcriptional regulator, 1)
- Dock6 (dedicator of cytokinesis 6)
- Cdh3 (cadherin 3)
- Col11a1 (collagen, type XI, alpha 1)
- Med12 (mediator complex subunit 12)
- Il6 (interleukin 6)
- Cox7b (cytochrome c oxidase subunit 7B)
- Vegfa (vascular endothelial growth factor A)
- Bglap2 (bone gamma-carboxyglutamate protein 2)
- Smarcb1 (SWI/SNF related BAF chromatin remodeling complex subunit B1)
- Setbp1 (SET binding protein 1)
- Arhgap29 (Rho GTPase activating protein 29)
- Mmp9 (matrix metallopeptidase 9)
- Krt6b (keratin 6B)
- Eogt (EGF domain specific O-linked N-acetylglucosamine transferase)
- Mmp3 (matrix metallopeptidase 3)
- Nfkbia (nuclear factor of kappa light polypeptide gene enhancer in B cells inhibitor, alpha)
- Ercc2 (excision repair cross-complementing rodent repair deficiency, complementation group 2)
- Ift140 (intraflagellar transport 140)
- Ubr1 (ubiquitin protein ligase E3 component n-recognin 1)
- Smarcad1 (SNF2 related chromatin remodeling ATPase with DExD box 1)
- Fn1 (fibronectin 1)
- Wdr35 (WD repeat domain 35)
- Rbpj (recombination signal binding protein for immunoglobulin kappa J region)
- Atr (ataxia telangiectasia and Rad3 related)
- Krt74 (keratin 74)
- Bax (BCL2-associated X protein)

Identifier: DOID:2121
Synonyms: ACC; anhidrotic ectodermal dysplasia; anhidrotic ectodermal dysplasias; anhydrotic ectodermal dysplasia; anhydrotic ectodermal dysplasias; aplasia cutis congenita
Parent terms: is a syndrome; is a Skin Abnormalities; is a Genetic Skin Diseases; is a Multiple Abnormalities
Child terms with annotated genes: pachyonychia congenita (6); cranioectodermal dysplasia (6); ADULT syndrome (1); Adams-Oliver syndrome (6); cardiofaciocutaneous syndrome (4); Ohdo syndrome (2); Rapp-Hodgkin syndrome (1); Yunis-Varon syndrome (1); junctional epidermolysis bullosa with pyloric atresia (2); cleft lip-palate-ectodermal dysplasia syndrome (1); EEC syndrome (2); Schinzel-Giedion syndrome (1); spondyloepimetaphyseal dysplasia with tracheal stenosis and ectodermal dysplasia (1); orofacial cleft 7 (1); nonsyndromic aplasia cutis congenita (1); BASAN syndrome (1); ankyloblepharon-ectodermal defects-cleft lip/palate syndrome (1); palmoplantar keratoderma and congenital alopecia 1 (1); dermatopathia pigmentosa reticularis (1); Marshall syndrome (1); Naegeli-Franceschetti-Jadassohn syndrome (1); scalp-ear-nipple syndrome (1); Schopf-Schulz-Passarge syndrome (1); ectodermal dysplasia, ectrodactyly, and macular dystrophy syndrome (1); ectodermal dysplasia 13 (1); pure hair and nail ectodermal dysplasia (3); ectodermal dysplasia 14 (1); oculoectodermal syndrome (1); photosensitive trichothiodystrophy 1 (1); linear skin defects with multiple congenital anomalies 2 (1); Ellis-Van Creveld syndrome (4); Clouston syndrome (1); Johanson-Blizzard syndrome (1); cartilage-hair hypoplasia (1); hypohidrotic ectodermal dysplasia (9); focal dermal hypoplasia (1); Papillon-Lefevre disease (1); Neurocutaneous Syndromes (55)
